GO term: cell-cell adhesion mediator activity
Species: Homo sapiens
Database: Gene Ontology annotations
Description: The binding by a cell-adhesion protein on the cell surface to an extracellular component of a different cell, to mediate adhesion of the cell to another cell.
Identifier: GO:0098632
Synonyms: cell-cell adhesion molecule; protein binding involved in cell-cell adhesion
Parent terms: is a cell adhesion mediator activity
Child terms with annotated genes: protein binding involved in heterotypic cell-cell adhesion (11); cadherin binding involved in cell-cell adhesion (18)
Aspect: molecular function
Evidence codes: IBA biological aspect of ancestor; IDA direct assay; IEA electronic annotation; IGI genetic interaction; IPI physical interaction; ISS sequence or structural similarity

Genes annotated directly (14):
- CD200 (CD200 molecule): enables, IEA; IBA
- CD47 (CD47 molecule): enables, IPI with SIRPA (occurs in dendritic cell) PMID:11509594
- CDH5 (cadherin 5): enables, ISS (part of cell migration involved in sprouting angiogenesis; occurs in endothelial cell; occurs in adherens junction); IEA
- CLDN19 (claudin 19): enables, IDA (occurs in retinal pigment epithelial cell) PMID:27593915; IBA
- CLDN3 (claudin 3): enables, IDA (occurs in retinal pigment epithelial cell) PMID:27593915; IBA
- CLSTN3 (calsyntenin 3): enables, IDA PMID:33101212; ISS; IBA
- CTNND1 (catenin delta 1): enables, ISS (part of cell migration involved in sprouting angiogenesis; occurs in endothelial cell; occurs in adherens junction; has input MGI:MGI:105057)
- ESAM (endothelial cell adhesion molecule): enables, IDA PMID:20298433; IBA
- IGSF9 (immunoglobulin superfamily member 9): enables, IBA; IEA
- JAM3 (junctional adhesion molecule 3): enables, IDA PMID:11823489; IDA PMID:19740376; IBA
- LRRC4C (leucine rich repeat containing 4C): enables, IGI with NTNG1 PMID:23986473; IBA
- NTNG1 (netrin G1): enables, IGI with LRRC4C PMID:23986473; IBA
- PLXNB3 (plexin B3): enables, IPI with PLXNB3 PMID:16122393
- SIRPA (signal regulatory protein alpha): enables, IPI with CD47 (occurs in dendritic cell) PMID:11509594

Genes annotated directly: enables, IBA (26):
BSG, CLDN6, CLDN9, CLSTN1, CLSTN2, CNTN1, CNTN2, CNTN4, CNTN5, CNTN6, DSCAM, DSCAML1, EMB, LRRC4, LRRC4B, MYPN, NEXN, NFASC, NINJ1, NINJ2, NPTN, NRCAM, NTNG2, PALLD, ROBO3,
ROBO4

Further genes annotated to more specific terms (26):
CDC42EP1, PDLIM5, STXBP6, DSG2, BAIAP2, BAIAP2L1, PKP3, ANXA2, CNN3, TMOD3, KRT18, EPCAM, CXADR, GLDN, PDLIM1, S100A11, PAK4, ANXA1, IZUMO1, DSP, JUP, RAB10, DSC2, PKP2, TRIM29,
PPP1CA
